Organism: Macaca mulatta
Source: Gene Ontology annotations
Aspect: biological process
Evidence codes: IEA electronic annotation

Genes annotated directly: involved in, IEA (12):
- ADCY1 (adenylate cyclase 1)
- AKAP5 (A-kinase anchoring protein 5)
- APP (amyloid beta precursor protein)
- CHRNA7 (cholinergic receptor nicotinic alpha 7 subunit)
- EPHB2 (EPH receptor B2)
- IGSF11 (immunoglobulin superfamily member 11)
- LGMN (legumain)
- MME (membrane metalloendopeptidase)
- RELN (reelin)
- SHANK3 (SH3 and multiple ankyrin repeat domains 3)
- SHISA7 (shisa family member 7)
- SQSTM1 (sequestosome 1)

GO term: positive regulation of long-term synaptic potentiation
Any process that activates or increases the frequency, rate or extent of long-term synaptic potentiation.
Identifier: GO:1900273
Synonyms: up regulation of long-term synaptic potentiation; up-regulation of long-term synaptic potentiation; upregulation of long-term synaptic potentiation
Parent terms: is a positive regulation of synaptic transmission; is a regulation of long-term synaptic potentiation
Regulates: positively regulates long-term synaptic potentiation
